# Klf2 (Kruppel-like transcription factor 2 (lung))

Organism: Mus musculus
Source: DoRothEA, low-confidence levels D and E
Confidence scale: A (highest, curated) to E (lowest, predicted from motifs or co-expression)

Confidence D, negative mode of regulation (4):
- Wee1 (WEE 1 homolog 1 (S. pombe))
- Pparg (peroxisome proliferator activated receptor gamma)
- Cxcr4 (C-X-C motif chemokine receptor 4)
- Fabp5 (fatty acid binding protein 5, epidermal)

Confidence D, positive mode of regulation (8):
- Ccr7 (C-C motif chemokine receptor 7)
- Thbd (thrombomodulin)
- Ccr5 (C-C motif chemokine receptor 5)
- Cdkn1a (cyclin dependent kinase inhibitor 1A)
- Sell (selectin, lymphocyte)
- Vav1 (vav guanine nucleotide exchange factor 1)
- Nos3 (nitric oxide synthase 3, endothelial cell)
- Il2 (interleukin 2)
